Atg9a
Mus musculus, miEAA, miRTarBase mature

microRNAs (2):
- mmu-miR-15a-5p
- mmu-miR-34a-5p
